# Simmiparib

Organism: Homo sapiens
Source: Probes & Drugs

Targets (5):
- PARP1 (poly(ADP-ribose) polymerase 1): biochemical pActivity 8.76
- PARP2 (poly(ADP-ribose) polymerase 2): biochemical pActivity 9.66
- PARP3 (poly(ADP-ribose) polymerase family member 3): biochemical pActivity 7.17
- TNKS (tankyrase): biochemical pActivity 6.31
- TNKS2 (tankyrase 2): biochemical pActivity 6.03
